# MP_ABNORMAL_HAIR_FOLLICLE_ORIENTATION

Organism: Mus musculus
Source: MSigDB 2026.2.Mm, Mammalian Phenotype Ontology

misaligned hair follicles; hair follicles that do not orient in a typical pattern

Members (17):
- Ets2 (Ets proto-oncogene 2, transcription factor)
- Pkp3 (plakophilin 3)
- Trpv3 (transient receptor potential cation channel, subfamily V, member 3)
- Ksr1 (kinase suppressor of ras 1)
- Shh (sonic hedgehog signaling molecule)
- Gk5 (glycerol kinase 5)
- Celsr1 (cadherin, EGF LAG seven-pass G-type receptor 1)
- Adam17 (a disintegrin and metallopeptidase domain 17)
- Egfr (epidermal growth factor receptor)
- Zdhhc21 (zinc finger, DHHC domain containing 21)
- Sgk3 (serum/glucocorticoid regulated kinase 3)
- Cux1 (cut-like homeobox 1)
- Foxe1 (forkhead box E1)
- Ctsl (cathepsin L)
- Tgfa (transforming growth factor alpha)
- Prickle1 (prickle planar cell polarity protein 1)
- Fzd6 (frizzled class receptor 6)

Exact source: MP:0000383
